YBX2 (Homo sapiens): relations recorded in MSigDB transcription factor motif sets

YBX2 has its expression controlled by E2F1; E2F4; ESR1; ESRRA; FOXM1; HNF4A; KLF12; LEF1; MAZ; MYB; MYC; NF1; NR2F2; PAX4; PITX2; RB1; REPIN1; RUNX1; SMAD1; TCF3; TFDP1; TFDP2; VDR.